Phenotype: optic nerve cupping
Species: Mus musculus
Database: Mouse Genome Informatics, Mammalian Phenotype annotations of single-gene genotypes
Description: concave shape of the nerve often as a result of the force of pressure from glaucoma
Identifier: MP:0005497
Synonyms: cupping of optic nerve
Parent terms: is a abnormal optic nerve morphology

Genes whose perturbation gives this phenotype (6):
- Opr1: Opr1/Opr1<+>
- opr2: opr2/opr2
- Opr3: Opr3/Opr3<+>
- Pitx2 (paired-like homeodomain transcription factor 2): Pitx2<egl1>/Pitx2<egl1>
- Sh3pxd2b (SH3 and PX domains 2B): Sh3pxd2b<nee>/Sh3pxd2b<nee> PMID:21282566
- Slc1a3 (solute carrier family 1 (glial high affinity glutamate transporter), member 3): Slc1a3<tm1Kta>/Slc1a3<tm1Kta> PMID:17607354
